# encompassing

Organism: Homo sapiens
Source: Harmonizome dataset GeneRIF Biological Term Annotations
Set type: biological term
Association: gene-biological term associations from literature-supported statements describing functions of genes
Measurement: association by literature curation

Genes (139):
ADAD1, ALB, AMELY, ANG, ANKS6, APC, APOA1, APOE, ARPP21, ASCL1, ATF1, B4GALNT2, BAP1, BCOR, BHLHA9, BLTP1, BRAF, CAMK2A, CCL14, CCL3L1, CCND1, CCR5, CD40, CD40LG, CDCA8,
CDKN1A, CDKN1B, CDKN2A, CFH, CIZ1, CLASP2, CLCN4, CNTN4, COMT, CREB1, CTSC, CUL7, DCT, DNMT3L, ELN, ENG, FASLG, FCGRT, FKBP1A, FKBP5, FOXL2, FOXP1, FREM1, FXN, GJB2,
GJB6, GMEB1, GNS, GP1BA, GSK3B, HCFC1, IFNAR1, IGF1, IKZF1, IL2, IL21, INVS, IQGAP2, ITGAV, ITPR1, KRIT1, LAMA2, LTA, MAOA, MAOB, MECOM, MECP2, MEF2C, MLH1, MMP1,
MMP3, MPL, MPZ, MS4A2, MSI2, MT-ND3, MTAP, MUC2, MUSK, NEK8, NF1, NF2, NIPBL, NOX1, NPHP3, NRXN1, NTNG1, OGG1, OXSR1, PDIA4, PLCG2, PPP1R13L, PREPL, PRM1, PRM2,
PTHLH, RAD51, RBBP8, RPL7A, RUNX1, RUNX2, RYR3, SACS, SAG, SHANK3, SHH, SKI, SLC18A2, SLC39A4, SLC3A1, SLC6A3, SNCA, SRF, STK11, STS, TAT, TBX1, TBX2, TBX4, TCOF1,
TFAP2A, TNF, TNFSF10, TNP1, TNRC6C, TP53, TYK2, UBE2C, VWF, XPO1, XRCC1, YY1, ZIC1, ZIC4
